Organism: Homo sapiens
Source: MSigDB 2026.2.Hs, GO biological process

Members (61):
ANG APP ARG1 BCL10 BTK CALCA CAMP CARD9 CLEC4A CLEC4C CLEC4D CLEC4E CLEC6A CLEC7A CRK CX3CR1 DCD DEFA4 DEFB106A DEFB106B DEFB114 DEFB119 DEFB136 DEFB4A ELANE
FAM3A GAPDH GPR15LG HAMP HRG HTN3 IL17A IL17RA IL17RC IL36RN JAGN1 LEAP2 LTF MPO MYO1F NLRP10 NPY PLA2G5 PLCG2 RARRES2 RNASE7 RNASE8 S100A12 S100A8 S100A9
SCIMP SPI1 SYK TAC1 TGFB1 TLR4 TRIM62 TSLP USP15 VIP ZBP1

Gene list: GOBP_RESPONSE_TO_FUNGUS
response to fungus
Exact source: GO:0009620
